GO0070301 cellular response to hydrogen peroxide
Mus musculus, miEAA, miRWalk GO mature

microRNAs (19):
mmu-miR-142a-3p, mmu-miR-17-5p, mmu-miR-181a-5p, mmu-miR-195a-5p, mmu-miR-199a-5p, mmu-miR-221-3p, mmu-miR-223-3p, mmu-miR-301b-3p, mmu-miR-30e-5p, mmu-miR-324-3p, mmu-miR-340-5p, mmu-miR-34a-5p, mmu-miR-34b-5p, mmu-miR-362-5p, mmu-miR-449a-5p, mmu-miR-758-3p, mmu-miR-7b-5p, mmu-miR-9-5p, mmu-miR-93-5p
